PD195317
Homo sapiens, Probes & Drugs

Targets (4):
- PRE2: inhibitor; covalent
- PSMB10 (proteasome 20S subunit beta 10): cellular pActivity 6.04
- PSMB2 (proteasome 20S subunit beta 2): cellular pActivity 7.0
- PUP1: inhibitor; covalent
